Gene list: Leiomyosarcoma of uterus
Species: Homo sapiens
Database: Enrichr library DisGeNET
Set type: genes associated with a disease
Resource: https://www.disgenet.org

Genes (34):
AKT1, APC, AURKA, AXIN2, BCL2, BDNF, BRCA1, BUB1B, CTNNB1, DCC, DLC1, EP300, ERBB2, FGFR3, FH, FLCN, GRN, HGFAC, HMGA2, HTC2, IGF2, MDM2, MED12, MMP9, MYOCD,
NRAS, PIK3CA, PSMB9, RRAS2, SMARCB1, SPINT1, SPINT2, SRC, TP53
